PMC9220295-NIHMS1696694-supplement-MMC1.xlsx-Up-regulated-Unnamed 1
Homo sapiens, Enrichr library Rummagene signatures

Study: PMC9220295
Set type: gene sets mined from supplementary tables of open-access papers
Resource: https://rummagene.com/

Labelled up (401):
ABL2, ACKR3, ADAM17, ADAMTS1, ADM, ADNP2, AEN, AFF4, AGO2, AGPAT5, AHI1, AMPD3, ANGPTL4, ANKRD10, ARL4A, ARL4C, ARL5B, ATF3, ATP13A3, ATP1B3, ATP2B1, ATP6V1B2, ATP6V1C1, BAG3, BAZ1A,
BCL6, BDKRB1, BHLHE40, BHLHE41, BIRC3, BMAL2, BTG3, CALHM6, CBLB, CCDC71L, CCNL1, CD274, CD55, CD83, CDKN1C, CEBPB, CHD1, CHD2, CHKA, CHORDC1, CKB, CKS2, CLCF1, CLDN1, CLDN14,
CLN8, CNKSR3, CPEB4, CPNE8, CREB5, CREBRF, CRTC2, CRY1, CSF1, CSF3, CSRNP1, CXCL1, CXCL2, CXCL3, CXCL5, CXCL6, CYLD, DCBLD2, DDX47, DEDD2, DENND4A, DKK1, DNAJA1, DNAJB1, DOT1L,
DRAM1, DUSP1, DUSP10, DUSP5, DUSP8, DYRK3, EAF1, EDNRB, EFHD2, EGR1, EGR3, EIF1B, EMP1, ENO2, ENTPD7, EPG5, EREG, ERF, ERN1, ETS1, ETS2, FAM110B, FAM216B, FAS, FAT1,
FLCN, FNDC3B, FNIP2, FOS, FOSB, FOSL1, FOXC2, FST, G0S2, GADD45A, GADD45B, GCH1, GDF15, GDNF, GEM, GET4, GHSR, GJC1, GNPDA1, GPRC5A, H2AC4, H2AC8, H2BC11, H2BC5, H3C13,
H3C14, H3C15, H4C1, H4C11, H4C12, H4C13, H4C14, H4C15, H4C16, H4C2, H4C3, H4C4, H4C5, H4C6, H4C8, H4C9, HBEGF, HES1, HILPDA, HIVEP1, HIVEP2, HIVEP3, HK2, HMGCS1, HSD11B1,
HSP90AA1, HSP90AA4P, HSP90AB1, HSP90AB3P, HSPA1A, HSPA1B, HSPA8, HSPB1, HSPH1, ICAM1, IER3, IER5, IFRD1, IL11, IL1A, IL1B, IL6, IL6R, IL7, INHBA, INSIG1, IRAK2, IRF1, IRS2, ITGA5,
ITPRIP, IVNS1ABP, JAM2, JARID2, JMJD6, JUN, JUNB, JUND, KANSL1L, KBTBD2, KDM3A, KDM6B, KDM7A, KLF10, KLF4, KLF5, KLF6, KLHL24, KRTAP1-1, KRTAP1-3, KRTAP1-4, KRTAP1-5, LDLR, LIF, LONRF1,
LONRF3, LRP12, LRRC49, LRRFIP1, LSMEM1, MAFF, MAFG, MAP2K3, MAP3K8, MAPK6, MAPKAPK2, MCL1, MCTP1, MEDAG, MFSD2A, MGLL, MICAL2, MIMS1, MMP1, MMP3, MRPL44, MRPS6, MSANTD3, MSMO1, MTSS1,
MXD1, NAMPT, NAV2, NCEH1, NDRG1, NEDD4, NEDD4L, NEU1, NEURL3, NFIL3, NFKB1, NFKB2, NFKBIA, NFKBIB, NFKBID, NFKBIE, NFKBIZ, NIPAL4, NKX3-1, NMB, NOCT, NPC1, NR1D1, NR4A1, NR4A2,
NR4A3, NUAK2, NUP58, ODC1, OTUD4, PALM2AKAP2, PATL1, PDK1, PDLIM4, PDP1, PEA15, PELI1, PER1, PGM2L1, PHF1, PHLDA1, PHLDA2, PIM3, PLA2G4C, PLAU, PLAUR, PLEKHB2, PLIN2, PLK2, PLK3,
PLOD2, PMAIP1, PNPLA8, POU2F2, PPIF, PPP1R15A, PPP1R15B, PPP3CC, PPP4R4, PPTC7, PTGES, PTGS2, PTPN1, PTX3, RAB32, RAB3B, RAB8B, RASSF5, REL, RELB, RELT, RGCC, RGS17, RIPK2, RIT1,
RLF, RND3, RORA, RRAD, RRAGC, RSPO3, RSRC2, RTN4RL2, RYBP, SAMD4A, SDC4, SDCBP, SEC24A, SERPINE1, SERTAD2, SGIP1, SGK1, SIRT1, SLC19A2, SLC25A25, SLC25A33, SLC25A37, SLC2A1, SLC2A14, SLC2A3,
SLC31A2, SLC39A14, SLC43A3, SLC5A3, SMC2, SMOX, SMURF1, SNAPC1, SOD2, SPAG9, SPHK1, SPIRE1, SPSB1, SRGN, STAM, STARD4, STC1, STX3, STX4, TAF1D, TBC1D10A, TBC1D22B, TBX3, TCIM, TEX10,
TFPI2, TGIF2, THAP1, THOC6, TICAM1, TIFA, TIPARP, TM4SF1, TMEM158, TMEM38B, TMEM88, TNFAIP2, TNFAIP3, TNFAIP6, TNFRSF10A, TNFRSF10B, TNFRSF10C, TNFRSF10D, TNFRSF12A, TNIP1, TP53BP2, TP53INP2, TRAF1, TRAF4, TRIB1,
TRIM36, TTC39B, TWIST1, UAP1L1, UBB, UGCG, UGDH, UPP1, USP12, USP36, UVRAG, VEGFA, WEE1, WTAP, YES1, ZBED6, ZBTB1, ZBTB10, ZBTB2, ZBTB21, ZBTB43, ZC3H12A, ZC3H12C, ZFAND2A, ZFP36,
ZHX2
